# photoreceptor cell axon guidance

Organism: Drosophila melanogaster
Source: Gene Ontology annotations
Aspect: biological process
Evidence codes: IGI genetic interaction; IMP mutant phenotype; IPI physical interaction

The chemotaxis process that directs the migration of a photoreceptor cell axon growth cone to its target in the optic lobe in response to a combination of attractive and repulsive cues.

Genes annotated directly (34):
- Vav (Vav guanine nucleotide exchange factor): involved in, IMP PMID:20147552
- Nrk (Neurospecific receptor kinase): involved in, IMP PMID:21943192
- dpr11 (defective proboscis extension response 11): involved in, IMP PMID:26687361
- Nrg (Neuroglian): involved in, IMP PMID:15607949
- capt (capulet): involved in, IMP PMID:21943192
- hts (hu li tai shao): involved in, IGI with gogo PMID:21128303; IMP PMID:21128303; IPI with gogo PMID:21128303
- gogo (golden goal): involved in, IMP PMID:22241840
- Moe (Moesin): involved in, IMP PMID:23544124
- Cam (Calmodulin): involved in, IMP PMID:21943192
- dysc (dyschronic): involved in, IMP PMID:21943192
- peb (pebbled): involved in, IMP PMID:25652545
- caps (capricious): involved in, IMP PMID:16423695
- otk (off-track): involved in, IMP PMID:25652545
- trio (trio): involved in, IMP PMID:10847683
- Abi (Abelson interacting protein): involved in, IMP PMID:25203209
- chif (chiffon): involved in, IMP PMID:21943192
- beta-Spec (beta Spectrin): involved in, IMP PMID:21128303
- Unc-115a (Uncoordinated 115a): involved in, IMP PMID:17505850
- PlexA (Plexin A): involved in, IMP (part of photoreceptor cell axon guidance) PMID:20826677
- Rac1 (Rac1): involved in, IGI with Mtl PMID:10847683
- Lis-1 (Lissencephaly-1): involved in, IMP PMID:21943192
- jbug (jitterbug): involved in, IMP PMID:25652545
- DIP-gamma (Dpr-interacting protein gamma): involved in, IMP PMID:26687361
- Pak (p21-activated kinase): involved in, IMP PMID:10847683
- wgn (wengen): involved in, IMP PMID:23544124
- Mtl (Mig-2-like): involved in, IGI with Rac1 PMID:10847683
- erm (earmuff): involved in, IMP (occurs in medulla oblongata) PMID:29513217
- dock (dreadlocks): involved in, IMP PMID:10847683
- Tig (Tiggrin): involved in, IMP PMID:25652545
- robo1 (roundabout 1): involved in, IMP PMID:21943192
- eya (eyes absent): involved in, IGI with Abl PMID:19217428; IMP PMID:19217428
- Fas2 (Fasciclin 2): involved in, IMP PMID:15607949
- Sema1a (Semaphorin 1a): involved in, IGI with Rho1 PMID:20826677; IGI with PlexA PMID:20826677
- Abl (Abl tyrosine kinase): involved in, IGI with eya PMID:19217428; IMP PMID:19217428

Identifier: GO:0072499
Synonyms: photoreceptor cell axon pathfinding
Parent terms: is a axon guidance
